Organism: Xenopus laevis
Source: Alliance of Genome Resources disease annotations
Evidence codes: IEA electronic annotation

Associated genes (2):
- apoe.L (apolipoprotein E L homeolog): implicated via orthology, IEA based on APOE (Hsa)
- apoe.S (apolipoprotein E S homeolog): implicated via orthology, IEA based on APOE (Hsa)

Disease: sea-blue histiocytosis
A sphingolipidosis characterized by dysfunctional metabolism of sphingolipids.
Identifier: DOID:4423
Synonyms: sea-blue histiocyte disease; sea-blue histiocyte diseases; sea-blue histiocyte syndrome; sea-blue histiocytoses
Parent terms: is a sphingolipidosis; is a non-Langerhans-cell histiocytosis; is a Dyslipidemias
